Cell type: Hf-associated cells, Skin
Species: Mus musculus
Database: singleCellBase
Subtypes: HF-associated cells
Papers: Defining Epidermal Basal Cell States during Skin Homeostasis and Wound Healing Using Single-Cell Transcriptomics
Tissue: Skin

Markers, PMID 32187560 (1):
- Krt17 (keratin 17)
